cognitive disorder
Homo sapiens, Harmonizome dataset DISEASES Curated Gene-Disease Association Evidence Scores

A disease of mental health that affects cognitive functions including memory processing, perception and problem solving. (Human Disease Ontology, DOID_1561)

Set type: disease
Association: gene-disease associations by integrating evidence from manual literature curation
Measurement: association by literature curation

Genes (14):
- ADAM10 (ADAM metallopeptidase domain 10)
- RALGPS2 (Ral GEF with PH domain and SH3 binding motif 2)
- PPP5C (protein phosphatase 5 catalytic subunit)
- PSEN2 (presenilin 2)
- GSK3A (glycogen synthase kinase 3 alpha)
- GSK3B (glycogen synthase kinase 3 beta)
- CTSD (cathepsin D)
- SNCA (synuclein alpha)
- APP (amyloid beta precursor protein)
- SORL1 (sortilin related receptor 1)
- PSEN1 (presenilin 1)
- PLD3 (phospholipase D family member 3)
- APOE (apolipoprotein E)
- MAPT (microtubule associated protein tau)
